Organism: Homo sapiens
Source: Harmonizome dataset Allen Brain Atlas Adult Human Brain Tissue Gene Expression Profiles
Set type: tissue
Association: gene-tissue associations by differential expression of gene across tissues
Measurement: gene expression by microarray

High expression (854):
PHLDA1, FOXD2, DNAJC22, EBF3, PSMB11, SERPINE1, AURKAIP1, SLC17A8, ZNF705A, KRTAP20-3, LINC00261, DNAJB1, SHISA3, UGGT1, LCN1, RTL4, NMU, TNMD, ARL6IP4, COPS6, NDUFS6, ABCC11, SFTPB, PCK1, TFF3,
KLRB1, MRPL23, WNT5A, BAG1, C1QL1, NDUFB7, HPS3, APOLD1, OR4N2, RHOQP3, SLC25A28, ABO, TCHH, YIPF6, SERTAD1, SIK1, MRPS25, NALCN, AUH, DMRTA2, GNPTG, ONECUT1, NECTIN2, MTFP1, ZNF41,
SOCS4, LINC01260, NCAPG, PSKH2, CHCHD4, EPS8L1, MRPL27, SOX14, MARCHF2, TPBG, HSPA6, ANKRD37, NLRC4, TIMM10, MRPL55, PRSS12, NOP16, DIS3L, VN1R2, BNIP3L, RABL3, HYPK, SRP14P1, SDSL, AP5M1,
CH25H, SGCZ, TOMM40, NDUFA2, PLSCR5, NUDT15, ADA, UTP11, DOHH, SLC25A15, TNFAIP6, MRPL15, PSMB10, LOC728819, C14orf119, ZNF705D, PLA2G4E, IL37, JUNB, DSEL, CADM2, COX5B, GLA, MYG1, PTCD3,
GPR108, HLA-F-AS1, GADD45B, MSRB2, LOC728485, ITPRID1, NFKBIA, BTG2, HINT2, DRD5, GADD45GIP1, VEPH1, SOCS3, IGFBP1, AKIP1, RPS19BP1, CLEC1A, TRPC5, INSIG2, ATAT1, NDUFS8, WWC2-AS2, KLHL7, DDIT3, TSPAN6,
NDUFA6, GULP1, TIMM8B, ADAMTS1, PIGW, SERPINH1, ITIH3, DIABLO, ASMT, PGR, HSF2BP, CEBPD, MYL3, LAMTOR4, LPGAT1, TAF7, RIMOC1, CYB5R2, PIGX, ANO4, UCN, EPHA8, PHF23, FGF21, HTR1D,
DMBX1, MIR17HG, SIGLEC8, GRB14, MTFR1L, GSDME, ADPRH, ATP5PO, NDST4, MRPS15, FKBP2, RGS1, LOC100268168, FOS, MPC2, NDUFB10, ZNF195, OR9A2, OR2M2, TMCO4, RIPK4, MICOS13, COX6B1, PLEKHB2, NDUFA13,
HSD11B1, KBTBD2, CCDC102B, ATG9B, NR4A1, OTX2, RAB5A, FLJ45482, LAPTM4B, NHS, RNF139, RPP25, MYL6B, ASRGL1, ACTRT3, COMTD1, C18orf32, PITX2, CDH13, THAP4, SRA1, MRPL21, ATP5ME, IGFBP6, KCNIP1,
HSFY1, COMMD8, TMEM101, ATF3, FMO3, PMFBP1, PSMD4, CHRNA2, DHRS4L2, TRAM1L1, MTLN, ZBTB33, PRY2, CHCHD2, OPALIN, HSPA1B, FZD4, LSMEM2, MYC, RNF14, DACH1, LOC344967, GAMT, ZNF517, FABP6,
GRIP2, COL11A1, CFAP46, GSTZ1, RBX1, DKK1, GRPEL2, PHLDA3, TIMCCP1, HYAL2, AKAP19, CD274, SLC6A13, OSM, RRM2B, ATP5MF, SUN2, AK2, ASIC4, FLJ30901, CEACAM4, ADGRE5, ACTR8, SUCLA2, SLC25A40,
USO1, ASAH2, UBIAD1, DEFB121, IFT27, ANKRD34B, CISD1, PSMB6, KCNH8, TRAPPC2L, NR4A2, MORN2, MIMS1, OLR1, LGI2, TIMM8A, TM2D2, AGBL5, TOMM22, LFNG, CES5A, ULK4P3, SLC11A2, MRPS9, HSPA1A,
NDUFA12, CLEC14A, MMACHC, TMEM147, ATP5PD, GARIN5A, HES1, SMC2, CDT1, FAM225A, CIAO2B, WNK3, KLRC3, THSD7A, PDE6B, SRPK2, ALX1, FRK, CYP27C1, TRIB1, IRAK3, GGT5, RGCC, GPER1, ZSCAN5A,
SRSF9, DGCR6, HBEGF, TGM7, C1QTNF12, TIMCC, ALG9, SNX16, ME3, CD320, HHIP, CDIPTOSP, CHCHD2P6, LOC727799, LSM1, VMA22, BMF, EMP1, TRMU, GLYATL1, RELT, UQCRB, SNAPIN, ABTB3, RCBTB1,
LOC388955, LRATD2, SGK1, NDUFA11, WDR12, UQCRH, KLHL1, C22orf39, PLA2G1B, SIX1, COX7A2L, CHCHD10, HPGD, LRRC55, VSIG1, MRC2, UQCRHL, IL3RA, CDH6, MRPL47, MIER3, RPS28, RPE65, PSG7, SGMS2,
CYTIP, JAG1, DOK6, B3GNT5, BHMT, HSPA4L, PRDM1, LINC00652, PAAF1, IL1B, VASH2, SC5D, PLLP, NEDD1, FAR2P1, OASL, OLFML3, CXCR4, NAA38, COX7B, FMO1, TYW3, CBR1, RER1, GPX1P1,
VPS11, UQCRBP1, CEND1, NDUFS7, RHOU, OR2T33, RCAN2, CCDC15, PSTPIP1, CASKIN1, INAFM1, PSME3IP1, GPX4, ATMIN, BUD23, UQCC1, TYMS, PPTC7, ZNF470, NDUFB9, TCF23, MTFR1, ASMTL, MAGED2, PLAC4,
DUSP1, ATP6V0E2-AS1, DEPDC4, SCAND1, PKD1L2, IL15RA, JAM3, FST, LOC100289350, SCUBE1, BCL9, ATP5F1EP2, FEV, INA, ZFP36, SLC29A3, TBC1D15, MSANTD4, VLDLR, ACSL5, ZNF295-AS1, TMEM171, SPCS2, SYT6, ACYP2,
FMC1, IFIT5, FBXO28, GRIK1, NHLH2, USP32, DCUN1D4, PPARGC1A, IL1R1, ID3, FKBP6, IGSF3, GPX1, CHRFAM7A, G0S2, FGF4, ARRDC2, SLX9P1, GRAP, ONECUT3, FAM162A, THAP10, ISCU, PRR18, KRTAP10-7,
GUCY1B1, NDNF, KCNJ16, TULP4, TMEM191C, BOLA3, INHBB, NDUFA3, OR5AP2, RABGGTA, FBXO15, GPR143, SFXN1, RWDD2B, SV2A, MLYCD, EGFL6, IDH3A, CDCA8, KCNMB2, SSBP1, SMIM29, COX7A2, NRARP, SLC25A6,
HOXC5, SNRNP25, GATA3, SLC61A1, CD9, PTH1R, HIGD1A, ENHO, ZNF165, TREM2, PADI6, PIMREG, RRAGB, HDHD2, RNH1, NQO2, ETNK1, SPMIP5, SAR1A, TMUB1, NPPC, HSPE1, MRPS21, SPMIP6, TYR,
FDX1, YKT6, FOXM1, FGF7, KGD4, RABGEF1, FAM43A, PRRG4, PIAS2, ONECUT2, SLX9, ARL2, HAS3, RAB33A, LAMTOR1, BCL3, LDHB, MALL, RHOG, YIPF5, CYB561D2, UQCRC1, ATP5IF1, TMEM167B, JUN,
COX7C, KLRC1, PRKCQ-AS1, ZNF584, SLC25A10, BLOC1S1, CDC37L1, SHD, FOXI1, STXBP6, SLCO4A1, SLC24A3, CERK, TEKT5, ABCF3, MRRF, MYADML, CORO1B, MRGBP, OR10W1, ADAM21, STX12, IER2, NSG1, FAM3A,
NPAS4, C6orf136, PLOD1, CCRL2, GRHPR, TYMSOS, NTHL1, PMCH, GTF2IRD1, LILRB4, SRPRB, ARFGAP2, CCDC174, LOC338620, GINS2, GIPC1, CARTPT, DNAJC27, TLX2, LOC642661, GOT1, F11, LAMTOR2, SIM1, UQCRQ,
VWF, CD82, KLRC4, ARHGAP24, LOC389332, TGFA, ATP5F1A, TOR4A, NINJ2, CRABP1, ASIC1, PITHD1, LINC00839, PIM3, QDPR, UVSSA, RPL22L1, ATG4C, SRGN, NDUFV2, MAFF, MND1, ETHE1, SNRPD2, AKR1B1,
KLHL32, SLC31A2, ZSWIM7, TBCB, CCT6B, ATP5F1D, SERPINB8, HHIP-AS1, OAZ3, CCP110, TMEM229A, OXLD1, SRPX2, MAP9, SIPA1L2, UBE2T, OR6K2, HLA-DRB5, GAS6, ZNF571, ARHGEF11, NKAPL, DEPTOR, GLRX5, BCL6B,
RBBP9, PDCL3P4, GMFG, FANCF, DDIT4, CNOT9, TMEM41B, MRPL9, PRPH, SEC61A2, C17orf75, USP8, SEMG1, LARP6, ACTL8, GNLY, NLE1, CEBPG, INSIG1, PRELID3B, EMG1, C1GALT1C1, TIMMDC1, LMO1, ACAT2,
ROMO1, MRPL2, PNPO, ARK2N, DUSP10, MRPL20, DEF8, CDV3, GPRC5D, TP53INP1, ZNF619, ACTRT2, COPE, FDPS, TSC22D4, NAA50, DENND5A, TMEM141, RND2, ZBTB14, ARMC1, FOXF1, ZNF185, RNASE1, FBN1,
PAICS, SOD2, GLIS3, SCML1, RNF175, SMIM3, HPR, SNF8, SETD4, GOT2, CCDC69, RBP7, H3C4, NDUFA7, LRRC8D, MCL1, SLC38A1, PDCL3, TMEM167A, CRAT, SCRN3, TIE1, MRPL51, NINJ1, CLDN5,
KCNE4, SLC6A10P, SLC17A6, CRIPTO, ARHGDIB, C8G, TNNI3, OMG, FAM167A, MRPL13, LSM4, NXPE3, MRPS12, PPFIBP2, AMZ1, ADCYAP1, PATE3, BACH1, DCXR, TRAPPC13, PRDX5, OLFM2, ZNF735, QPRT, FOXQ1,
CCDC124, RBM11, SPIN2B, KCMF1, HPN, CCNQ, PLEKHA4, MMEL1, SETD9, FLT1, MRPS35, GFM2, SLC35A2, HLA-H, LOC729164, MCRIP2, PMAIP1, PPP1R14A, PAPPA, STYXL2, UNC119, KLHDC8A, HARS1, TRUB2, FAM201A,
IGF2BP1, PTRH2, SEMA3B, GRSF1, IFRD1, LPAR3, LRIG3, WARS2, GPR183, OR7A10, LPAR1, CRB2, CDH20, H1-1, C1QTNF1, PDE8A, GOLT1B, HABP4, GOLGA7, MED11, NDUFAB1, GSG1L, MANF, AMD1, TNFAIP3,
UGT3A1, EFCAB11, SHC2, PCDHGA1, MKRN3, IMMT, DPH3, CNTN4, ALOX15, CHAC1, C11ORF48, POU3F2, FUT8, CLCF1, EIF3IP1, LYLDT1, RAB4B, MKLN1, EIF3K, H3C10, SLC37A2, PABPC1L2B, SACM1L, ALKBH6, LIN7B,
SUGCT, CREB5, MGST2, ANKRD65, MRPL54, DNAJB9, WBP4, HEMK2, NKX6-2, ZNF404, SLC25A35, RABEP1, NXPH1, RCL1, NDUFV1, VRTN, PRDX2, PI4K2A, UQCC3, LTN1, PRX, ASB1, BORA, FAIM2, NTNG1,
NID2, FRMPD1, IFT43, PRR13, MAP2K2, LRRC32, PPP1R15A, MPV17, CD93, CA2, ERMP1, ANXA3, OR2A20P, TMEFF2, FPR1, TCF7L2, ZFYVE19, DHRS7B, EMC7, BEST1, OR51S1, RNFT2, SPOCK3, TRIM59, CDK2,
CAVIN2, RALB, GBE1, RCBTB2

Low expression (724):
HBZ, C1QTNF7, TCP10L3, LRRC42, CPZ, C20orf144, RASGRP1, NOL4L, ELL3, MOGAT2, PCDHGB3, RGP1, CD72, ZIC5, RDM1, COL5A1, LOC100130093, SMYD4, HCK, ZDHHC18, ZNF598, PLA2G3, SARM1, RNF32, SMN2,
MBL1P, TAS2R13, CALHM1, WDR33, AVIL, PRCD, UNG, DCAF15, PRDM15, ZNF587, ZNF862, OGFR, GHRLOS, PGK2, PIK3R5, VAX1, HS3ST3B1, CEMIP, GPR160, SAP130, KCTD13, PCDHGA5, OR5A2, FLJ21408, CARS2,
RPL39L, DYRK4, DGKD, C2CD3, RPRD1B, AP5B1, UCA1, TMEM150B, OR5B21, ZNF562, CRB1, CFAP44, MOV10L1, CPSF2, TCAP, TRERF1, EPHA1, LOC643201, NAALADL1, RBBP6, NAT8B, NRF1, LMTK2, FAM222A-AS1, FGF20,
CA7, TNFSF13B, MSL3B, UBD, TSTD3P, MAMDC4, CPB1, GLI2, LRRC14, RPTOR, SLC22A7, WDR62, LINC00921, HPSE, LOC730153, RNF151, HGFAC, ZNF233, ZNF549, PCDHB1, GHRH, FYB2, LOC100294362, AGAP9, NPFF,
CDC42BPB, UBE2I, PIK3AP1, TRIM46, FLJ38668, WRAP53, KCNJ15, CLCN1, PRSS38, U2AF2, UNK, NUP35, CFAP74, GTF2E2, PTPN18, MYB, CXCL11, SLC38A7, NHLH1, INTS5, ZNF623, KLHL29, SFXN2, NOP14-AS1, ZNF346,
TEKT2, PNPLA7, TFDP3, MRI1, SNED1, LYSMD4, PRG3, SPATA1, GRXCR2, ALAS2, APBA3, PRSS33, MTUS2, RETN, SPDYE1, ATF6, CTBP2P5, IQCF3, TPX2, IRF2BP1, B4GALNT3, MAMDC2, C9orf152, REM2, SERPINI2,
FLJ37201, DMGDH, CNGA3, SPMIP3, DGCR2, ZNF398, P2RX4, SEC22A, ICE2, KLHL34, LRCOL1, ZNF37A, MIR4453HG, PDE4DIP, KBTBD12, SUMO4, XKRX, CIP2A, TEKTL1, KIAA0753, PCDHGA9, SYCP3, NLGN2, PCDHA11, CEACAM19,
WDCP, CNNM4, GBF1, CREBBP, GRIK4, CACNA1A, F9, ATG16L2, ALMS1P1, PPM1F, M1AP, LRRC57, AXIN1, KLHL14, FLJ11292, DLX5, ZNF772, FUT4, VIPR2, SLC10A1, ZNF320, LIPI, SPDYE5, KRTAP5-11, SPATA33,
PRPF40B, PDIA5, ZNF497, NPHP4, UBE2C, CCDC57, ZBED4, XAGE3, KLK5, PIGG, TMPRSS9, ST7L, RNF166, ERO1B, RSPO1, UNC13B, DTX1, FAM27E5, DSCR4, MED21, PLCG1, ERC2-IT1, FBXO17, GTF2H3, TRIM25,
ZNF534, FUZ, ITGA2B, GNL3L, C6orf132, MRE11, LOC554207, NHEJ1, LOC729603, DDX19A, LOC650157, ZBTB35, LINC01556, CEP76, GATA4, CD300LD-AS1, MKI67, KTN1-AS1, SLC25A34, GBP5, RAPGEF1, DPY19L3, FAM86DP, ARMS2, HFM1,
QRICH2, RIPPLY3, ZSWIM9, SLC7A3, CDHR2, ZNF79, DDX17, INSL5, RPL23AP64, RREB1, TEKTIP1, FAM186B, TRIP4, CARMIL1, EPG5, SH3BP1, KHDC3L, AQP3, CCDC183, ZP1, GCNT1, GABRD, SND1-IT1, CYAT1, KSR1,
SLC25A44, UCP3, SOST, LOC653602, SPDYA, EZHIP, CCNB2, LOC729409, LOC202181, JMJD4, HDAC10, LMNB1, XAB2, MGC16025, LINC00342, ZBTB24, CIC, ATP8B2, DCAF12, SFRP2, MTMR12, NOD1, TDRD9, HNRNPLL, LTO1,
KRT33B, UBAP2, SEC16B, SSPOP, OR6N2, CEP295, ZNF702P, ZNF430, CYP20A1, UBAC2, IL23A, CAMK1D, PRR15L, LINC00552, GSTM2P1, NOBOX, BIN2, PCDHB17P, CIMAP1C, WIZ, MEN1, ZNF121, SCARA5, HCCAT5, NBEAL2,
PFAS, ZNF559, INCENP, KIAA0408, FTH1P14, GCGR, BSDC1, LOC100133131, PAH, ATP9B, MICAL1, LOC441268, SLC51B, MAPK15, GP6, RAI2, MACF1, CCN4, SH3RF2, UBQLNL, TRDN, YY2, RNPEPL1, ACTR3BP2, CASP6,
NKIRAS2, PDLIM1, OR2C1, ZNF544, CYP2C8, RIN1, TRIO, TMEM131, JRK, C17orf107, FBRS, KRT31, SYPL2, DNMT3A, TNPO3, DHX35, PLN, AKAP8, CHRNA6, SLC7A5P2, PCDHGB4, STAG3L4, DAXX, DTX2, HUNK,
PCDHA9, DAG1, PIK3CG, TMEM132E, SECTM1, FOXN1, NCK2, STIM2, CFAP299, SLC2A14, PDCD11, DCAF5, ANKRD36C, WDR89, NCOA5, APOBR, ANKRD7, TSLIG3B, COL13A1, PSORS1C1, AGFG2, LOC440461, ATOH7, EXT1, CARD11,
MLXIP, MTHFR, PGLYRP2, COG3, PABPN1L, SHBG, RBM27, OR5B17, STX2, SCAF4, STRADA, EDRF1, TTLL10, CACNA1D, TMC5, CHST5, ANKRD13C, TPD52L2, SLC68A1, TLE1, CAPN10, MOCS3, LINC00442, TLX3, ZNF160,
ZNF782, HAUS5, CCDC171, BMP8A, FAM193B, ZIC2, MIR31HG, FLRT1, LOC442572, OPRD1, ZNF548, CLHC1, OR10K1, CCL28, DDX6, DND1P2, RLIG1, DBF4, CHFR, STK11IP, TNRC18, NPBWR1, ACSBG2, JAKMIP2, MUC20,
YLPM1, L1CAM, RHBDF1, GSTO2, BSPRY, LOC338667, LOC100506282, HMGB3P30, DGKI, INS, KLHL33, USP30, URGCP, MTCL1, CAMKK1, PIK3R2, PLAGL2, ZBTB6, CD200R1, CYP26B1, ISL1, FGA, SETDB2, LOC100132304, CRTAM,
CAMP, ZNF235, POMT1, IPO5P1, GTF2H4, SLC49A3, AP1M2, RNF38, POLN, RIMS1, CHRNA10, IGFL2, VIP, RS1, MDN1, GTPBP2, SAXO2, TET3, CTAGE11P, GNPNAT1, CPNE6, PRPF3, PCDHGA12, TEX46, TRAM2,
ISG20L2, LOC284837, EXOC7, FETUB, SH3GL1, UTS2, DNAH2, CCDC88B, TMEM120B, POLH, CYP1A2, ERLIN1, FOSL1, TSTD2, TRIM17, SPINK2, HBG2, ARHGAP31, LRRC37BP1, CLMP, RAB1B, GSDMB, CHI3L2, GGT8P, GGA3,
SPTY2D1, PRR14L, SLC39A2, MRPS10, RPAP2, ADAMTSL1, CEP290, POU5F1, TKTL1, LOC645752, OTUB2, CEP72, PRSS16, KDM8, ADH4, LOC346329, LRRC37B, FGF5, IQCC, NOXO1, ADM5, RGS12, ZNF836, SPAM1, CCER2,
SLC22A14, VHLL, FCN3, AKT2, LOC155060, AVPR1A, IFT172, CLDN15, DDX10, GFOD1, LOC100128108, SPDYE2B, MARK2, COA8, HIVEP3, TRIR, PGBD3, EFNB2, RIPOR1, C11orf86, VN1R1, ANKRD49, ADAM8, ALMS1, DAGLA,
MTERF4, PCDHAC1, NR1I3, GALNT8, PES1, ATG10, METTL22, METTL27, MUCL1, KIAA1614, PRAC1, CCNJ, TBC1D3P5, KCNQ4, VTI1A, CICP26, AGRP, LOC100287728, CIBAR2, B3GNT3, ZNF681, GPT, ZNF3, DRC5, MEIG1,
POGZ, PRR12, FLJ42627, WFIKKN2, LOC199882, AGBL3, EOLA2-DT, CDON, VIPR1, SLC6A20, STAG3L2, SYCN, GPR173, ANAPC1, ZRANB1, PSCA, RFC5, FANCE, ZNF429, KCNK4, EMC3-AS1, SPON2, MGA, OIP5, TAF7L,
NAIP, ZNF142, FBXO4, SCAND2P, MED26, FLACC1, RP1L1, CENPH, CELF1, TADA2A, OR51G2, TMEM105, CMTM2, XYLB, TAS2R5, TP53TG3, MEX3A, KARS1, IGSF9B, CTNNAL1, BTNL8, HIRA, MTCL3, LINC03124, SNAP29,
CRHR1, LOC441124, FRMD4A, KDELR3, AARS2, SPINK9, GTPBP8, OR8U9, SLC46A2, DYRK2, BAHCC1, DNAH3, VPS37A, ADAMTSL3, PPEF1, GAL3ST4, HERC4, PUS3, QSOX1, PA2G4, GABPB1-AS1, CCDC73, RCE1, NACC1, MGRN1,
PDS5A, SMAD4, CAND2, MED25, LSP1, TLCD2, ULK2, RPL23AP32, CIRSR, PTK2B, ZNF135, CASP14, PDLIM2, ERGIC1, YY1P2, ZNF582, PKP2, LOC200726, LYG1, GYS1, LINC00479, IQSEC2, FAS, LATS1, CBY1,
MYO5B, EMID1, CHMP3, SEMA6C, SNRPGP15, TTTY4B, HMCN2, IQCF2, SLC35A3, ABCC1, IFNAR2, LINC01347, C2orf66, CAPRIN1, TAF6, CEP57L1, CRACR2A, WFDC5, ZNF575, CD47, ZFP64, KRT8P45, RUNX1-IT1, ZNF721

Set: nucleus of Darkschewitsch, left
